Set: dcx
Species: Homo sapiens
Database: Harmonizome dataset GeneRIF Biological Term Annotations
Description: doublecortin. This gene encodes a member of the doublecortin family. The protein encoded by this gene is a cytoplasmic protein and contains two doublecortin domains, which bind microtubules. In the developing cortex, cortical neurons must migrate over long distances to reach the site of their final differentiation. The encoded protein appears to direct neuronal migration by regulating the organization and stability of microtubules. In addition, the encoded protein interacts with LIS1, the regulatory gamma subunit of platelet activating factor acetylhydrolase, and this interaction is important to proper microtubule function in the developing cortex. Mutations in this gene cause abnormal migration of neurons during development and disrupt the layering of the cortex, leading to epilepsy, mental retardation, subcortical band heterotopia ("double cortex" syndrome) in females and lissencephaly ("smooth brain" syndrome) in males. Multiple transcript variants encoding different isoforms have been found for this gene. [provided by RefSeq, Sep 2010] (NCBI Entrez Gene Database, 1641)
Set type: biological term
Association: gene-biological term associations from literature-supported statements describing functions of genes
Measurement: association by literature curation

Genes (5):
- DCX (doublecortin)
- NDE1 (nudE neurodevelopment protein 1)
- RELN (reelin)
- SPARC (secreted protein acidic and cysteine rich)
- TUBA1A (tubulin alpha 1a)
